Organism: Homo sapiens
Source: Harmonizome dataset TISSUES Text-mining Tissue Protein Expression Evidence Scores
Set type: tissue
Association: protein-tissue associations from automated text-mining of biomedical literature
Measurement: association by text-mining

Genes (1916):
GFAP, SLC1A2, AQP4, GLUL, NES, SLC1A3, S100B, RBFOX3, AIF1, MBP, FGF2, IL1B, GJA1, NGF, TNF, BDNF, CNTF, GDNF, MAP2, DES, APOE, KCNJ10, OLIG2, MTDH, ENO2,
CASP3, GALC, TH, SYP, IL6, TAP1, DCX, CCL2, EDA, APP, JUN, P2RX7, SOD2, NCAN, HMOX1, GRM5, CRYAB, FGF1, FN1, STAT3, AKT1, MAPT, TGFB1, TNC, FABP7,
PRNP, SRR, CXCL10, MOG, MMP9, PTGS2, VIM, FOS, PTPRZ1, CNP, GJB6, MAG, NCAM1, CHAT, OCLN, PC, PEA15, PANX1, ITGAM, NGFR, GLS, IGF1, NTF3, CLDN5, CD68,
GLS2, MAOB, MMP2, TJP1, CALB1, PCNA, IL1A, CREB1, CA4, CCL3, RICTOR, SLC16A7, SERPINE2, HSPA4, HGFAC, MAP4, VIP, NFE2L2, BACE1, DNAH8, MAPK8, ICAM1, SOX2, SLC6A1, BCAN,
PVALB, ASCL1, CA2, GRM1, EIF2AK3, BAX, ADNP, TLR4, GAP43, TUBG1, ADCYAP1, TSPO, OLIG1, NOS2, DECR1, PSEN1, ALB, DNTT, CAT, GJB1, TP53, FGFR1, DAO, AGER, TLR3,
SLC2A1, DAG1, GLB1, TF, SHH, TAC1, SOD1, EGFR, CCL5, NOTCH1, SLC1A6, CCR5, DNM2, CD4, SLC17A7, VEGFA, SRC, PROM1, CXCL12, ALDH1L1, GRM2, GJC2, TGFB2, GAD2, CD44,
EDN1, NPS, ABCB1, STAT1, TNFRSF1A, EPHB3, NFKBIA, CLU, TNR, CCR2, P2RY2, MAPK14, CNR1, ACHE, GLUD1, EPHA4, EDN3, GJC3, CREB3L1, ASTN1, PLAT, JAK2, PENK, CSPG4, PARP1,
SYN1, GRIA4, NEFH, MLC1, ERVW-1, LDLR, SLC1A5, BMP4, PLA2G1B, MECP2, B3GAT1, INS, KNG1, GJD2, NKX2-2, PTEN, ADCY2, FTH1, NPC1, MBTPS1, HLA-B, CX3CL1, NOG, MTOR, BEAN1,
SDF4, CDH2, SLC38A5, NDUFB11, PAX6, CP, GRIN2B, PPARG, TRNAU1AP, PADI2, GRIA1, HES5, TIMP1, TNFSF10, FTL, KCNJ16, PLP1, HIF1A, CAV1, CALM2, CALM3, CALM1, PLA2G4A, THY1, PDGFRA,
ASPA, EDNRB, TAT, MAPK3, NOS3, GPX1, GAD1, SLC16A3, ESR1, SLC16A4, F2R, CX3CR1, BCL2L1, AQP1, MMP3, ABCA1, SLC38A1, TLR2, NTF4, PHGDH, MRAP, NRG1, AGT, NDRG2, BMP2,
CARD17P, CSF2, HEPACAM, AADAT, MT3, HDAC9, IFNB1, CKAP2, EPOR, CXCL1, CNTFR, NEFM, CTSD, GCLC, MAP1B, NF1, NEUROG2, HMGB1, PYGB, OSM, PYGL, IRF1, DMD, CCND1, AQP9,
PYGM, CXCR3, GPX4, FGFR2, THBS1, ERBB4, GPX5, CXCR4, NPPA, FASLG, TUBA1A, SERPINE1, GLUD2, GSK3B, ADK, IL10, ITPR2, SOX1, MARCHF7, RTN4, NPY, VCAN, SLC11A2, CTSB, LIFR,
CALB2, CYP2J2, SLC7A11, APOD, GRIK1, VCAM1, DBI, CCR3, P2RY1, EZR, PPP1R3C, PTPN11, NPR1, KCNJ12, CALCA, TARDBP, EDNRA, DIO2, PLG, TSC2, GUCY2C, GJB2, CHRNA4, BECN1, NEFL,
RTN4R, CXCR2, VAMP3, ATF3, PTPRD, FMR1, NT5E, SLC16A1, P2RY6, MBTPS2, GSTA4, RNASEH2A, SST, BYSL, RLBP1, ABAT, GJC1, PTPN12, BCAT1, CASP8, NR3C1, TIMP2, S1PR1, GRM3, MAOA,
KAT5, CCL13, TFRC, GSTA3, EPO, FUT4, GSTA2, METRN, SYNM, NEUROD1, GSTA1, F8, SLC8A1, CXCL2, IDO1, ABCC1, AIFM1, PAX2, CXCL9, LGALS1, ID4, S100A6, C5AR1, FKTN, SLC1A1,
MXD4, PHF1, QPRT, P2RX4, RAC3, SOCS3, PARK7, CST3, CD81, INA, AFM, GMFB, P2RY14, RAC1, FLT1, TNFRSF1B, SLC4A4, GRIN2A, HRAS, CA13, CDK4, STIP1, ENTPD5, CDK5, ADORA1,
FGFR3, ACTG1, MDK, OPRM1, CDC42, SLC6A6, HK1, TGFB3, TACR1, YWHAG, IFNA1, NFIX, CYSLTR2, ACTB, BCAT2, EGR1, SEBOX, SLC29A1, CTSS, PDGFB, CCR1, SLC17A6, TGM2, NGB, TNFRSF12A,
SPARCL1, LGALS3, PROS1, HMOX2, PTN, NPPC, IDH1, NPC2, KCNJ8, PANX2, LCN2, CDKN1A, CDKN2A, KEAP1, HSPD1, GNRH1, VAMP2, HLA-E, MRPS7, SLC22A3, SLC13A3, GAPDH, CCL4, PDYN, HTT,
IL17A, CLN6, CASP9, ANXA5, L1CAM, ADM, GCLM, MYOC, CD200, NTSR2, IL1RN, TRPV4, JAG1, SMAD3, CSAD, ID2, ABCC3, ZHX2, TRPV1, SNAP23, IL1R1, NOS1, ABCC8, S1PR5, TAPBP,
ATF5, HAAO, CEBPD, OXGR1, PLA2G10, FOSL1, PTGES, MMP12, PLD1, SOX10, RELN, SPP1, SMAD2, CAMK2G, ACO2, S100A4, GSR, RD3, BIRC5, GOT2, MMP1, EFNB2, PLA2G2A, ATF6, CDK2,
VWF, CCN2, SLC38A2, IGFBP2, MYD88, TRPC1, GRM4, NEUROG1, TNFRSF19, FEZ1, RAB31, CYP46A1, PTGDS, SLC1A7, VIPR1, PTGS1, PLAU, LPA, ASIC1, RBX1, SOX9, IARS1, C3AR1, FOSB, XIAP,
SLC8A2, CNTN6, RELA, CIITA, ANGPT1, CXCL8, ADAM10, GLI1, GPR17, PSMC6, CORT, CASP7, LEP, ESR2, NFIA, NFAT5, CD34, NTS, GDF5, QKI, ABCG1, PTPN6, LRRC8B, CD46, DDIT3,
SDC3, SERPINB1, GPER1, PICK1, UTRN, BAG3, MSN, HSPA8, DPP7, GAMT, AQP5, MME, ADAMTS3, DNMT3B, GPC1, CCL4L2, GPR37L1, ATG5, NRCAM, LAMB2, ADA, ADAMTS4, CCL4L1, PRDX6, DHRS9,
EPHA3, HYOU1, LEPR, MYLK, LGI3, SCN8A, RIGI, HBEGF, MARCKS, CRYZ, OMG, MGAM, DLG4, CNTN2, CBS, RDX, CD40, CRYBA1, GSS, ALPL, FAAH, GAL3ST1, ST8SIA2, ASS1, NR1I2,
S1PR3, HSPA5, PSENEN, BEST1, PHACTR4, IRF3, BEND3, ALPG, CAMSAP1, ALPP, S100A1, AQP3, VAX1, CLN5, NLRP1, MANF, BMP7, HSPB2, AVP, IL4, CCL20, PTPRC, IDE, FUS, PTPRB,
PXN, KCNJ11, P2RY10, CLDN11, H3-3B, H3-3A, KCNA1, NOTCH4, SPOCK1, ENTPD2, EMX1, ADAM17, CHST11, SLC6A8, ABCD2, EFNA5, HAS1, TRPC3, BCHE, SLC29A2, NRTN, ABCG2, CISH, JAK1, ERN1,
TSC1, FPR2, MAP2K1, ADRB2, F2RL1, H3-7, EIF2B5, MEGF10, BCL2, KCNJ2, ACAN, MARK3, TYRO3, EFNA3, KMO, ATF4, ENTPD1, IFIT1, BDKRB1, CA1, MAPK11, NEUROD4, VEGFB, EPHB1, ABCG4,
C1QTNF4, LTA, CDKN1B, BMI1, CPEB1, HSP90AA1, ATP10B, ELANE, YWHAQ, IGF2, H2AX, OGDH, PPARA, MARCO, FGF9, FBP1, PTPN3, SNTG2, HPSE, HTR1A, ELAVL3, SEMA3A, TIMP3, DYRK1A, HSP90B1,
TERT, ATM, HPGDS, COX8A, S100A13, NRP1, CAV3, GOT1, EIF2S1, ID3, RBPJ, PTPA, ZBTB45, NFIC, ARSA, PSEN2, P2RX1, SDC2, GRN, PLD2, PARG, PNOC, POMC, ALOX5, ANXA7,
RPS6KB1, MET, POMGNT1, HMMR, LRP2, LAMP2, COMT, DNMT1, KCNK2, TJP2, ERBB3, SYT4, RTKN, ID1, GRM8, FLYWCH1, SLC6A4, NSF, IDH2, CD47, HDLBP, POU4F1, NLGN1, PRF1, NOTCH2NLA,
SLC25A12, G6PD, HBA2, OPALIN, NOTCH2, FOXJ1, COX4I1, KLF4, PALLD, CLDND1, VCL, DUOX1, HBA1, IL2, ODC1, RCAN1, COX4I2, RTN4IP1, JUND, SMAD4, MGMT, CD163, TRPA1, C1QB, IL18,
IL6R, GCDH, MAPK1, CEBPB, CD55, RBL2, FLNA, SLC40A1, ITGB1, GLI4, CR1, HSF1, CXCR6, PRKN, SLC1A4, FZD2, ABCC4, VPS4A, CADM1, PNP, C3, GSN, FLOT1, MIF, ACP3,
POU3F4, NOTCH3, TP53BP2, SPARC, RHEB, LINGO1, HSF2, PLA2G6, CSTB, NTN1, XYLT1, XBP1, ATIC, EIF4G2, NTRK1, SELENOS, CSF1R, FLT4, TRPV2, MSI1, CDNF, CD86, ERBB2, ADORA3, ENDOG,
TNFAIP6, SNCAIP, NANOG, CNOT2, RAB3A, LOX, CLDN1, EFNB1, ENTPD4, RIOK2, REST, TLR1, SCN4B, ATP1B2, B3GALT4, CXCL11, CREBBP, LDHA, FZD1, SORT1, ASIC2, MXRA8, CPE, SUCNR1, PTCH1,
VEGFC, RIOK1, MRC1, APLP2, APBB1, OCM2, BDKRB2, VAC14, PNKP, CD9, NTSR1, PDGFRB, SYNGAP1, P2RX2, DLG1, IL17RC, OGT, SLC29A3, KCNK10, GJA10, SLC17A9, OPRK1, ADORA2A, OCM, PITX3,
IGF1R, SOCS2, CYP2E1, SLC29A4, CTF1, CD59, WDR83, ALDH1A1, EZH2, KIAA1549, SNX25, NTRK2, PFKM, FOLH1, XPNPEP1, FXYD7, C1R, EPHX2, ENO1, SLC12A6, PSAP, CHPF, RAP2B, RAB1B, PPIF,
LRRFIP1, CXCR1, SAR1A, RIPK1, ARF3, MAGI3, CRY2, ABCD1, IFITM3, BNIP3, CXCL16, B4GALNT1, MT2A, CYSLTR1, SLC16A2, FFAR1, CD200R1, GRIA3, CASR, BEX2, CAV2, PTCD2, ISL1, ACO1, ANXA1,
VTA1, OSMR, UBB, CLDN7, HLA-DRB1, LYZ, TSPAN12, SLC38A7, PHACTR2, CDO1, CAPN2, TPH1, CHST15, HEXA, AATF, AHSG, ELOVL1, EN1, STAR, DDX11, BCS1L, NGEF, PLCG1, BEX1, SCARB1,
TYROBP, BCL2L11, GRIN2C, SH3KBP1, KYAT1, MMP11, NR2E1, EPHA5, CASP6, TRPC4, GPRC5B, CALR, IGFBP5, ANK2, PPP1R1B, KDM4C, HSPA1A, IL3, STK38L, SNCB, HLA-C, APOA1, PDSS1, SLC38A6, MDM2,
INSC, SAXO4, NQO1, CCDC86, SMPD1, PPARD, TPM1, SMAD1, A4GALT, RAB40C, S100A9, DBN1, CLDN3, DDOST, FGF5, KCNA6, TPCN2, EPHB2, AR, DUOX2, DDC, SLC17A8, SYF2, B4GALT6, MEGF8,
RBM3, P2RX3, PTGR1, CA14, SLC9A9, DRD2, KYNU, GRIK4, PLD6, MX1, IL36B, FSIP1, CCN1, IGKV1-17, IGFBP1, UBC, S100P, IGFBP3, RPIA, MAP6, GYPE, SAG, HSPB1, ESAM, SLCO4A1,
EEA1, ITM2B, ECE2, SNCA, MC1R, FABP5, GRIA2, OPA1, THBS4, LRRC4, KCNMA1, GPNMB, RPS27A, KCNC1, PSMC3IP, AQP8, BMPR1B, GMEB2, CLCN2, PRND, STAT6, SCN3A, EFNA2, PGF, AP5M1,
TRAP1, CHSY1, EPHA7, SHANK2, ENDOD1, FGF8, SRRM1, HMGCR, GBA1, SLCO1C1, ARG1, SQSTM1, MAP1A, KCNJ4, ITGA4, MAPK9, PLCB1, SPHK1, MCRIP2, CHGA, GAS2L1, RET, TICAM2, OGFR, TNFSF12,
CSF1, PDK2, IL4R, SLC18A3, NFATC3, S100A3, MVP, LRRK2, CNTNAP1, DLL1, CHI3L1, SCD5, PRKDC, TOP1, PFDN1, MIR21, DIABLO, CEP162, HGF, TP53TG5, YEATS4, CDC25C, SRSF1, CHEK1, E2F4,
SARS1, LGI1, FBXO17, ITGAV, MIR184, CDK1, CEP350, ZNF320, IL13, SEMA6B, ING4, CDK6, TGIF2LX, TNS1, RFX1, MIR145, PDCD4, CA9, GDF15, ATG7, TMEM14A, TFPI2, PRKD2, TXLNA, CCNB1,
GTF3C5, NDRG1, LAMA4, HRH1, RSL1D1, MIR137, MIR221, CCNK, RECK, PIK3CA, MAGED4B, MAGED4, ADGRB1, PCDH18, CHI3L2, ST8SIA3, XRCC2, MGAT3, XRCC6, PITX1, GPR132, PLK1, HPD, CUL9, CARD6,
MUC5B, P2RY11, PPAN-P2RY11, BAD, APAF1, BIRC3, AEBP1, FPR1, SMUG1, SPAG1, SEMA3B, PI15, FOCAD, MAP1LC3B, WNT2, RAD51, PLXNA1, ARF4, COL16A1, SEC23IP, DAP3, SEMA3G, SP1, SFN, ULK1,
GUCY1A1, CRK, BIRC2, BFAR, ARHGAP21, ST6GAL1, SC5D, CTSL, BCAR1, ST6GAL2, ANXA2, SKP2, WEE1, TACR3, RB1, SPOCK3, MIR222, TNFRSF10B, CDK7, COQ8A, FURIN, EAPP, LIN54, RHBDD1, CXADR,
GRP, ANKHD1, EFNA1, PCBP2, SETDB1, PLEKHA1, BNIP3L, EFL1, TMEM183A, FHL3, PSMG1, BLZF1, ADAM23, DUSP11, DDX5, PARP2, IFIT2, EEF2K, GUCY1B1, ANGPT2, P2RY4, TNFRSF10C, PDGFA, BCL2L12, GFPT2,
CORO1C, XRCC5, ATAD3A, CDK20, RAP1B, DNASE1L3, DUSP5, TCFL5, AKT2, CARD10, SIRPA, AKT3, ILK, IGFBP7, SEPHS1, PLK2, MCL1, MIR10B, MT1E, IGHV3-30, MMP24, SSBP3, S1PR2, MIR17, NSMAF,
SCN3B, GNA12, GADD45A, NTN4, COL18A1, COX6A1, ING1, LRIG3, KIF5B, PTBP1, KIF23, MX2, ETS1, DEDD, ULK3, IL13RA2, RPS6, ITGA11, SMC4, HOXD10, GRB2, SIM2, SYNJ2, FNDC3B, ADARB2,
FAP, USH2A, SLC26A11, TIGAR, FNTA, DOHH, PRKCH, NR2C2, NUCLEOLIN, NMB, IQGAP1, HIC1, SOX14, F3, NMBR, INPPL1, MMP7, ESRRG, RASL10A, CD177, GRPR, TMSB10, LGALS8, PDE4DIP, NUMA1,
ADAM28, ATF1, MMP21, TBXA2R, GABRA1, ERAP2, SPAST, LIG4, CHRM3, EIF4EBP1, PRMT1, ALK, GPR162, SCGB1D1, MMP28, RNF138, KIF11, CDKN2B, RSU1, NDUFV2, HLA-G, RAD50, HMGCS1, TET3, SFRP4,
FSCN2, NT5C2, NF2, PDE4C, CCRL2, ARF6, TEN1, LHFPL5, FEN1, ADGRE2, SPANXD, FRMD5, CEMIP, EMC10, PHLPP1, EPHA2, CDH1, PDE4A, ST8SIA1, KLF8, MMP14, CCND3, NEDD9, LRIG1, SEMA3D,
ZSWIM5, CDK9, HELZ, LRIG2, DHCR7, CXCL3, TNIP1, CYP4F22, C1S, FYN, ROS1, DCTN2, IFNL2, AGBL2, SLC7A4, NOP53, NPC1L1, GYPC, STYK1, AXL, TUBG2, ITGB5, CD109, PLEK, CKB,
CCN3, MED13, BRDT, HCN2, PARP3, ENC1, IFNL1, PML, MARK4, BUB1, COL14A1, ADARB1, CAST, BUB1B, ADAM12, GNAS, PSMB4, PSMD1, FDPS, MBD1, RHOB, TMPRSS5, HOXC11, GHRH, AKR7A2,
SLC44A1, PPP6R1, MXI1, BBS1, UBE4A, MKNK2, MIR19A, TACC3, KANK2, AURKB, PDCD5, SMPD2, CH25H, AZU1, CDCA7L, CASP2, HK2, PRMT2, ADGRG1, PHF3, NEU1, IFNL3, RASAL2, PIK3CB, MIR15B,
ATP23, SAA4, WWOX, PBXIP1, MGAT5, PTK2B, NDUFA13, ERCC1, NOB1, ECT2, UNC5A, ASPM, STAG2, UPP1, CPT1C, ADGRB3, IFNG, HNRNPK, METTL13, RNF2, MINPP1, HOXC6, SGPP2, LAMP1, PPP1R13L,
IFNA2, RGS2, TGS1, ADAR, ZEB1, ALKBH2, TK1, ALOX12, STK26, NTN3, INPP1, STAU2, NPAS3, LGI2, DYNC1LI1, DOCK9, NOX4, F11R, PTPN4, LIN7A, MAP3K2, ARPP19, ADGRB2, KDR, CD3D,
MPG, CBX7, MIR130B, CARMIL1, PPP1R15A, RECQL, UGCG, ERRFI1, SEPTIN7, ARHGDIA, SUV39H1, B4GALT3, B4GALT2, GCM1, SEMA3E, CACNA1A, VASN, HJURP, HMCN1, PPP1R3F, RRM1, WNK2, MELK, SCD, SHC3,
VBP1, ABCB5, FADD, ERO1A, MIR95, ABL2, PLEKHF1, RAMP3, SLC44A2, LGI4, CALU, PMEPA1, AGRP, PPP6R3, GPR183, PHYH, DCK, MYC, RAB13, MAGEC1, API5, GPR39, DDB2, CD74, SLC12A7,
SAMD9, ICAM2, ETV4, NKD2, LYN, SH3GL2, SCNN1D, USP18, GPR15, DBH, FKBP14, PSMA5, CUL5, RPL19, MMP19, FOXM1, STARD6, SCARB2, MIR10A, NAV3, SCO2, ADORA2B, CDH11, INPP4B, GEM,
P2RY12, CD36, NELFB, CTPS2, MMP20, TYMP, CDKN2D, P4HA2, ELN, RAMP2, EEF2, TYK2, AKR1A1, NUTM1, MRPL12, PRPS1L1, UPRT, KLKB1, RGS16, DGKZ, DNMT3A, PIK3R1, CBL, LPAR4, CSNK2A2,
TXN, DOCK7, MCRS1, BAK1, PSMC1, RPL10, BLOC1S2, PFKFB3, TUB, AURKA, MAPKAPK2, FAU, PCNT, ADAM19, PLCB3, ROCK1P1, CCNE1, DNAJA1, ECHS1, CHST1, CTSA, SPINT1, PIK3C3, CACNG4, VAV3,
DHFR, DKK1, UCK2, CDON, F10, DIRAS1, INCA1, KRAS, PAK6, NLRP3, ITPR3, EGLN3, ART3, IL27, STAU1, LAMA2, TGFBR1, RASD1, PCDH8, CASKIN1, HSPA9, OXTR, NFKBIE, ZFX, PPIB,
HSPA14, DCTN1, AIRE, GNA15, CTSG, CCNT1, TFPI, GNA11, MMP25, MYL2, BIRC7, MALL, PRSS3, NACA3P, SUCLG2, FANCC, PDPN, ERCC5, TXNL1, MYBL2, TACR2, KLK6, TPGS2, RHBG, XPC,
PIN1, EP400, BOC, PPM1M, CADM3, CDK2AP1, SIN3B, RAPGEF3, CPN1, RAPGEF4, TYR, LAP3, ADAM9, FFAR4, MIR203A, NACA, PRDX3, FASTK, SULT1A4, SEPTIN3, CR2, ASH2L, FANCA, TIMP4, SCNN1G,
DMBT1, PDCL2, INPP5A, LIN9, GCSH, TRRAP, TCF12, SORL1, ZFY, IFT122, CD79A, TP53INP1, CA10, ARF5, PDE1A, LENEP, RHCG, VAV2, PDE4B, TOP2B, MIRLET7D, RUVBL2, RFXANK, RGS3, KLK15,
SCNN1A, CSNK2B, GNS, TMEM132D, F5, FANCD2, HEXIM1, FOXO1, PTPRG, MTR, MORF4, ANKRD2, ST3GAL3, STC2, APOA2, ICA1, GUSB, SMC1A, IMPA1, APOC3, RARB, DAGLA, CNPY3, GHSR, CYP2C8,
HDAC4, FSCN3, NEO1, MIR25, LPAR2, CPA6, ENPEP, LRP5, LIX1, FGFR4, MIER1, RHAG, TFAP2B, ACOT7, BMF, CCNDBP1, SERPINA3, CYP4A11, NHERF1, SLC7A5, PDZD4, TPMT, LBP, PA2G4, SEMA3F,
TNFSF8, NRXN3, TFR2, CD58, MCM3, SAA2, CCND2, TCF7L1, LAMC1, VRK2, PPT1, LRP1B, PFKFB2, MT1F, AURKC, HPGD, MCM8, ACD, LINS1, NKD1, TIAM1, LSP1, CCNH, GRIN3B, DDX21,
RAP1A, RAN, SPATA21, INPP5D, MPIG6B, LRPAP1, HIPK3, CUL4A, MIR214, DEK, MIR223, AKAP13, MIR27B, ADAM22, FZD9, HNRNPC, MTA2, DLAT, E2F3, IL1RAP, PIKFYVE, UGP2, CHKA, CBR3, KHSRP,
AASDHPPT, STAT5B, DLD, PTBP2, INSM1, FER, IGFBP4, SERPIND1, ARF1, CIDEB, RALA, EEF1A1, FOXQ1, PLAUR, ADCY8, KLHL2, CPB1, CCR8, MST1R, NME3, NME4, HEATR6, MPST, DAAM1, MEN1,
MIR185, CYP2A6, EDN2, FABP4, HBP1, NCSTN, IL33R, KCNH3, FERMT2, SLC31A1, SRGN, PTPRJ, EFNB3, FCN3, BUB3, ZFP36, DNMT3L, ARHGAP31, CYP27B1, YY1, SRSF5, AMOT, HTR1B, PLXNA4, CYTH1,
DCN, NUP107, MT1A, PIDD1, AOC3, GTF2I, HDAC8, SLC16A8, IRF9, ABCC2, LOXL2, AHNAK, UTS2, IGFBP6, CILK1, FCN2, DLK1, XRN1, DOCK1, MAPKAP1, MT1X, SLC46A1, CIP2A, PKD1, GNAQ,
GLO1, RMDN3, PI3, MASP1, EIF3M, PKD1P6, NFKBIB, OXA1L, CSNK2A1, USF2, FGD1, ESM1, USP2, GML, NHS, FERMT1, SP100, LGALS7, CAPRIN1, HIF1AN, PCDHGA10, RNASE3, MXD1, MSI2, TNFRSF10A,
AKR1C3, MYT1, ITGA3, AICDA, NDRG4, MAP2K3, HEXB, SRRT, REL, S100A11, EIF3A, SPTLC2, GSTP1, MMP16, PHLPP2, TGFBR2

Gene list: astroglia
Neuroglia tissue made up of astrocytes. (BRENDA Tissue and Enzyme Source Ontology, BTO_0003852)
